microRNA: mmu-miR-6934-5p
Species: Mus musculus
Database: DIANA-TarBase v9

Targets supported by HITS-CLIP (11):
Emc4, Cfl1, Nfe2l1, Atad2b, Socs1, Krt16, Ehbp1l1, Irgm2, H3c7, Thoc1, Dusp11
